# amino acid transmembrane transport (GO:0003333)

Organism: Danio rerio
Source: FishEnrichr library GO Biological Process GeneRIF Predicted zscore
Set type: genes predicted for the term from their co-expression with genes already linked to it

Genes (68):
cyp3a65 ehd1b slc34a2a dio1 foxj1a fabp2 tmem67 cep72 mustn1a ezra tm4sf4 ncln daw1 cetn4 casp2 cfap53 gsdf mthfd1b ift56 piwil2 drc4 fabp1b.1 hsd17b4 irag2 ddx4
elavl2 aspm kif11 gata5 myo5b ush1c kif17 cnpy1 erbb3b ruvbl2 gamt gata6 asah2 pllp ihha cdkl1 gba2 wee1 slc16a7 ift88 odad3 nherf1a hmmr nusap1 plk1
dmrt1 cftr ift54 tm4sf5 apoa4b.1 myo1b aldh1a2 slc31a1 gtpbp3 cdo1 p2rx4a pgr rnf213a sycp1 ahi1 mttp fabp6 dnaaf4
